Gene list: epithelial development variant WBPhenotype:0000701
Species: Caenorhabditis elegans
Database: WormEnrichr library RNAi Phenotypes WormBase 2018
Set type: genes associated with a phenotype

Genes (12):
pafo-1, cki-1, rtfo-1, pop-1, apr-1, nhr-60, fli-1, cdc-73, wve-1, hda-1, leo-1, ctr-9
